Organism: Homo sapiens
Source: Enrichr library DGIdb Drug Targets 2024
Set type: protein targets of a drug or compound
Resource: https://dgidb.org/

Genes (23):
- AKT2 (AKT serine/threonine kinase 2)
- ABCB1 (ATP binding cassette subfamily B member 1)
- ARID1A (AT-rich interaction domain 1A)
- ANXA1 (annexin A1)
- EGFR (epidermal growth factor receptor)
- ESR2 (estrogen receptor 2)
- RNF8 (ring finger protein 8)
- PGR (progesterone receptor)
- BIRC5 (baculoviral IAP repeat containing 5)
- FCGR3A (Fc gamma receptor IIIa)
- PTEN (phosphatase and tensin homolog)
- PIK3CA (phosphatidylinositol-4,5-bisphosphate 3-kinase catalytic subunit alpha)
- ERBB2 (erb-b2 receptor tyrosine kinase 2)
- MET (MET proto-oncogene, receptor tyrosine kinase)
- CD274 (CD274 molecule)
- CBR3 (carbonyl reductase 3)
- ERBB3 (erb-b2 receptor tyrosine kinase 3)
- IFNG (interferon gamma)
- EPCAM (epithelial cell adhesion molecule)
- FCGR2A (Fc gamma receptor IIa)
- HGF (hepatocyte growth factor)
- ESR1 (estrogen receptor 1)
- KRAS (KRas proto-oncogene, GTPase)

Gene set: TRASTUZUMAB
